Organism: Homo sapiens
Source: GenCC gene-disease validity submissions

Genes (2):
- MLH1 (mutL homolog 1): strong (autosomal dominant, Labcorp Genetics (formerly Invitae)) PMID:120436 PMID:7903889
- MSH2 (mutS homolog 2): definitive (autosomal dominant, Ambry Genetics); strong (autosomal dominant, Genomics England PanelApp); strong (autosomal dominant, Labcorp Genetics (formerly Invitae)) PMID:7903889 PMID:7942843

Disease: Lynch syndrome 1
Identifier: MONDO:0007356
